4-aminopyridine
Homo sapiens, DSigDB

Evidence: PubChem bioassay activity

Targets (1):
- CYP2D6 (cytochrome P450 family 2 subfamily D member 6 (gene/pseudogene)): Potency 0.0631 uM
